Organism: Caenorhabditis elegans
Source: WormEnrichr library GO Biological Process AutoRIF Predicted zscore
Set type: genes predicted for the term from their co-expression with genes already linked to it

Genes (200):
acly-2, acs-13, acs-4, athp-1, B0511.12, bath-19, bath-40, C01F1.6, C06A1.4, C10G11.6, C14B1.7, C16A11.3, C16A11.4, C16A11.5, C27D9.1, C30G12.6, cbd-1, cdc-48.1, ced-3, cey-2, cgh-1, chc-1, chs-1, cin-4, clk-2,
cpb-1, cpb-3, cpg-1, csr-1, cul-3, cye-1, cyp-31A2, cyp-31A3, D1044.6, dagl-2, dgtr-1, dna-2, dock-11, dog-1, duo-1, egg-1, egg-2, egg-3, egg-4, egg-5, egg-6, elli-1, F26F2.7, F31F6.1, F41H10.3,
F44E7.4, F45F2.10, F54E12.2, F56C9.6, gfat-1, gfat-2, gla-3, gld-1, gld-4, glh-1, glp-1, gtbp-1, H04D03.2, H05L14.2, hcp-1, herd-1, heri-1, him-6, hpo-40, hrde-1, hum-2, ife-3, ima-2, imph-1, inpp-4B,
ints-2, K05C4.4, K09D9.12, K11H3.4, K11H3.8, K12D12.5, kca-1, klp-19, let-99, lin-41, lotr-1, lrg-1, M01F1.8, M04F3.5, M116.5, maph-1.2, maph-1.3, mask-1, mct-2, mel-28, memi-1, memi-2, memi-3, mex-1, mip-1,
mip-2, mre-11, mrp-4, mrp-7, msh-6, mut-7, nefr-1, nmy-2, nos-1, nos-3, npp-12, npp-14, npp-7, npp-9, nprt-1, ntl-2.2, par-3, par-4, parp-1, perm-1, pgl-1, pid-5, pipp-4P, plk-2, plk-3,
pod-1, prg-1, psme-4, ptc-1, puf-10, puf-11, puf-3, puf-5, puf-8, pup-2, pygl-1, R06C7.2, R07B7.2, R10H10.7, R119.1, rad-54.L, rev-3, rga-3, rme-2, rmh-1, rnp-8, rpn-1, rpn-2, rrf-3, rskn-1,
rtel-1, sdha-2, sep-1, set-9, slmp-1, smc-6, sqv-5, such-1, T07C4.3, T19B4.5, T21B10.3, T23H2.3, T24D1.3, taf-6.2, tat-3, tbcd-1, tcc-1, uba-1, ubxn-3, usp-4, vbh-1, vps-35, wago-1, wago-4, wdr-5.3,
wee-1.3, wrn-1, xnd-1, xpf-1, Y102A5C.5, Y37H2A.18, Y41D4B.4, Y48G1BL.5, Y53C10A.1, Y53C12A.11, Y53F4B.9, Y54G11A.1, Y56A3A.16, Y57A10A.1, Y57A10A.31, Y59A8B.21, Y65A5A.2, Y66D12A.19, Y82E9BR.2, zim-3, ZK688.5, ztf-20, zwl-1, zyg-8, zyg-9

Set: P granule assembly (GO:1903863)
